Organism: Homo sapiens
Source: miEAA, miRWalk GO mature

microRNAs (13):
hsa-miR-23a-3p, hsa-miR-20b-5p, hsa-miR-335-5p, hsa-miR-130a-3p, hsa-miR-130b-3p, hsa-miR-30d-5p, hsa-miR-192-5p, hsa-miR-1-3p, hsa-miR-138-5p, hsa-miR-26b-5p, hsa-miR-215-5p, hsa-miR-27b-3p, hsa-miR-16-5p

microRNA set: GO0015909 long chain fatty acid transport
